Organism: Candida tropicalis MYA-3404
Source: Gene Ontology annotations
Aspect: molecular function
Evidence codes: IEA electronic annotation

Genes annotated directly (1):
- CTRG_05560 (MCT family MFS transporter): enables, IEA

GO term: riboflavin transmembrane transporter activity
Enables the transfer of riboflavin from one side of a membrane to the other. Riboflavin (vitamin B2) is a water-soluble B-complex vitamin, converted in the cell to FMN and FAD, cofactors required for the function of flavoproteins.
Identifier: GO:0032217
Parent terms: is a vitamin transmembrane transporter activity
